Organism: Homo sapiens
Source: Enrichr library Rummagene signatures
Set type: gene sets mined from supplementary tables of open-access papers
Resource: https://rummagene.com/

Labelled down (205):
A2M, ABCA4, ABHD14B, ACAA2, ACACB, ACE, AGFG2, AIF1L, ALDH1A2, ANGPTL2, AOX1, AP1S2, AP2B1, AQP1, ARC, ARID1A, ARRDC2, ATP10D, ATP1A2, BMP6, BMP7, CAB39L, CACNG5, CACNG8, CALML4,
CARTPT, CD74, CDK5R1, CDKN1C, CDR2, CELSR2, CGNL1, CLDN1, CLDN2, CLDN3, CLIC6, CLTRN, COL18A1, COL1A2, COL6A3, COL8A1, COL8A2, COX6B2, CRABP2, CRYBG2, CRYL1, CSRP2, CTSH, CUEDC1, CYP1B1,
DBP, DCT, DDR1, DLK1, DMPK, DNAI3, DNALI1, DRC12, DRD2, DYNLRB2, E2F5, ECEL1, EHD4, EML2, ENO4, ENPP2, ERF, F5, FAP, FKBP5, FMOD, FOLR1, FOXP2, GJB2, GJC2,
GNAI2, GPR88, GPX3, GPX8, GRIK5, HAS3, HEMK1, IFITM1, IFITM3, IGF2, IGFBP2, INMT, ISL1, ISYNA1, KCNA5, KCNE2, KCNJ13, KIF9, KL, KLF13, KLK6, KRT18, KRT8, LAPTM5, LBP,
LHX8, LINGO3, LRRC23, LTBP3, LTC4S, MAPK8IP3, MDFIC, MGP, MIA, MPP7, MYL9, MYO7A, NACC2, NEDD4L, NFIC, NFKBIA, NGB, NPTX2, NR1D1, NUPR1, NXN, OTX2, PAQR5, PCOLCE, PERP,
PIK3CD, PLA2G4E, PLA2G5, PLEKHF1, PNOC, PON1, PPP1R1B, PRELP, PRG4, PRLR, PRR12, PTBP1, PTK2B, PTPN5, PTPRK, RASGRF1, RBP1, RDH5, REC8, RIPK4, RSPH1, RSPH10B, RSPH10B2, SAMHD1, SARS2,
SCN5A, SDC3, SEMA3B, SERPING1, SF1, SFRP1, SGMS2, SIX3, SLC12A4, SLC13A3, SLC13A4, SLC26A7, SLC2A12, SLC31A1, SLC44A2, SLC4A2, SLC4A5, SLC6A13, SLC9A5, SOSTDC1, SPAG8, SPINT2, SPP1, ST6GALNAC2, STEAP1,
STEAP1B, STEAP2, STRA6, SULF1, SYNDIG1L, TAC1, TAGLN, TAOK1, TCERG1L, TCN2, TGFBI, THBS4, THOC3, TINAGL1, TMEM212, TPM2, TPPP3, TRPM3, TRPV4, TSPO, TTR, TYRO3, UCP2, VAMP8, WFDC2,
WNT9A, XDH, ZIC1, ZIC3, ZMYND12

Gene set: PMC4731966-13195 2015 167 MOESM9 ESM.xlsx-GSE46871 Down-Unnamed 1
Study: PMC4731966, GSE46871
